Organism: Homo sapiens
Source: Enrichr library Rummagene signatures
Set type: gene sets mined from supplementary tables of open-access papers
Resource: https://rummagene.com/

Labelled up (21):
CXCL1, CXCL3, NAB1, KCNA3, UBLCP1, E2F8, TOMM40, SNAP29, CXCL2, ARFIP1, TIMM23B, ALG3, TIMM23, PLOD3, NUTF2, BTK, TATDN3, VGLL4, CNR2, CEBPB, TRAK2

Set: PMC4579349-supp 29.18.1915 Table S9.xlsx-UP ERG upperQ-Unnamed 0
Study: PMC4579349
